developmental and epileptic encephalopathy 9
Rattus norvegicus, Rat Genome Database disease ontology annotations

A developmental and epileptic encephalopathy characterized by seizure onset in infancy and mild to severe intellectual impairment in females that has material basis in heterozygous mutation in the gene encoding protocadherin-19 (PCDH19) on chromosome Xq22.

Identifier: DOID:0060848
Synonyms: convulsive disorder and mental retardation; DEE9; early infantile epileptic encephalopathy 9; early infantile female-limited epilecptic encephalopathy; EFMR; EIEE9
Parent terms: is a X-linked dominant disease; is a developmental and epileptic encephalopathy; is a intellectual disability
Evidence codes: ISO sequence orthology

Genes annotated directly (2):
- Kcnc2 (potassium voltage-gated channel subfamily C member 2): ISO from ClinVar PMID:25741868
- Pcdh19 (protocadherin 19): ISO from CTD; ISO from OMIM; ISO from ClinVar PMID:16199547
